Organism: Homo sapiens
Source: ChEA3 tissue library, heart
Content: genes co-expressed with the factor in samples of this tissue

Co-expressed genes (300):
DNAJB2, MAF1, ZFTRAF1, SLC25A28, RPS19BP1, CIAO2B, USF2, SPSB3, WRAP73, RGL2, AIP, FBXW4, ZNF358, FO538757.1, LSM10, VPS4A, ZNF768, VPS28, TMEM205, MRPS24, SSNA1, FLOT1, INTS11, GIT1, CDIPT,
SIGIRR, SDR39U1, AURKAIP1, FASTK, GTPBP6, LAMTOR1, ZFYVE19, AUP1, FAM3A, INAFM1, DTNBP1, WDR83OS, INTS15, TMEM109, CDC37, GSK3A, THAP4, MAP1LC3A, MRPL43, BCS1L, TUSC2, TSSC4, TESK1, SGTA, NUDC,
BANF1, NPDC1, MPND, NDUFA11, ZER1, SH2B1, MIGA2, TAFAZZIN, REXO1, SLC66A2, VEGFB, PWWP2B, ARRDC1, MRPL38, PRR14, RSAD1, DGCR6L, POLR2J, EGLN2, SELENOO, KCTD2, ERCC1, NDUFB11, WASH3P, WDR45,
SURF1, ZNF524, AGPAT2, PMPCA, DUS1L, RANGRF, RPP25L, CLPP, PAM16, FAM234A, UCK1, MRPL12, METTL26, HRAS, UBALD1, RASSF1, BTBD6, PHETA1, FAM50A, IFRD2, SMG5, HDAC11, STX10, NDUFA13, ABTB1,
PREB, RXRB, BCL7B, ZNF787, MBD3, PFDN6, TMEM203, ARL8A, C11orf68, PCBD1, PIM3, HACL2, RING1, CDC34, SSU72, EMC6, CDK2AP2, YJU2B, CDK9, VAMP2, NR1H2, MCRIP1, CDIP1, MYPOP, DPP7,
TNIP2, DHPS, UBL5, FIZ1, HEXD, UCKL1, GDI1, MAP2K7, ZFAND2B, MAP3K10, UXT, MAP2K2, SIVA1, NELFB, MARCHF9, FBRSL1, FBXL15, DCXR, ACOT8, NFKBIL1, MAFK, SLX9, MRPL34, COX4I1, PEF1,
ATG4D, TRABD, AL513523.1, AL513523.2, NAXD, URM1, DNPEP, TLE5, ATP5MC2, EGFL7, TNFSF12, NDUFB2, C19orf53, ZNF865, SAP25, MCRIP2, MRPL41, CUEDC2, COX14, ACTR1B, ECHS1, HAX1, REX1BD, BCL2L2, MRPS18A,
DMAC2, TBC1D17, NME3, AGAP3, UBL7, DOHH, ENTPD6, POLR2I, LCAT, PFDN2, GSDMD, GPR137, PSMC3, MRPL20, BORCS6, FBXW5, TOM1, KRT10, GLI4, RABEP2, ZNF511, NDUFB8, SMIM29, SIRT6, CHMP7,
CRELD1, PAXX, MZT2B, SLC35A4, PTGES2, HIGD2A, SHARPIN, MRPL24, BSG, ATP5F1D, MRPL54, UBL4A, CCND3, MAPK11, EIF3K, PTPA, PEBP1, TPRA1, CD320, HINT2, NDUFAF8, ANAPC2, CTBP1, SF3B5, INPP5K,
WASHC1, ACAP3, NENF, HSF1, MRPS12, CHMP2A, DTX3, MED25, TLE2, POLD2, EEFSEC, MKNK2, COMTD1, PSMB10, SPR, POMGNT2, BAP1, DRAP1, PSMB6, CTU2, INPP5E, DYNLRB1, RP5-1187M17.10, RNF167, HSD17B10,
BRI3, C16orf86, NDUFS8, PRADC1, PIP4P1, FKBP2, MRPL28, MRPS26, CTDSP1, NDUFA8, PIN1, SAT2, TAF1C, DUSP8, PSMC5, EIF2B5, DENND4B, TIMM17B, ASB13, DCTN3, RHOD, NPEPL1, SNRNP25, PPP2R3B, ASPRV1,
ICAM3, FAM89B, EIF3G, ESRRA, GORASP1, GADD45GIP1, PPP1R12C, RAB11B, ISOC2, TMEM222, CHCHD10, GPSM3, ASPSCR1, TMEM91, FKBP8, CCDC107, SLC25A11, NAA10, CST3, ATP6V0B, MRPS34, DDT, RASGRP2, SERP2, CLASRP

Transcription factor: PHF1 (PHD finger protein 1)
